# PMC2749695__F4

Organism: Homo sapiens
Source: Harmonizome dataset PFOCR Pathway Figure Associations 2024
Set type: pathway
Association: protein-pathway associations extracted from figures in published literature
Measurement: association by literature curation

Guanylyl cyclase C in colorectal cancer: susceptibility gene and potential therapeutic target (Pathway Figure Optical Character Recognition, )

Genes (9):
- APC (APC regulator of Wnt signaling pathway)
- BMPR1A (bone morphogenetic protein receptor type 1A)
- CCND1 (cyclin D1)
- CTNNB1 (catenin beta 1)
- MDM2 (MDM2 proto-oncogene)
- MTOR (mechanistic target of rapamycin kinase)
- MYC (MYC proto-oncogene, bHLH transcription factor)
- PTEN (phosphatase and tensin homolog)
- RHEB (Ras homolog, mTORC1 binding)

Study: PMC2749695
Link: https://pfocr.wikipathways.org/figures/PMC2749695__F4.html
